GO term: deoxyadenosine kinase activity
Species: Rattus norvegicus
Database: Gene Ontology annotations
Description: Catalysis of the reaction: 2'-deoxyadenosine + ATP = ADP + dAMP + 2 H+.
Identifier: GO:0004136
Parent terms: is a deoxynucleoside kinase activity
Aspect: molecular function
Evidence codes: IBA biological aspect of ancestor; IEA electronic annotation; ISO sequence orthology; ISS sequence or structural similarity

Genes annotated directly (4):
- Adk (adenosine kinase): enables, ISO
- Dguok (deoxyguanosine kinase): enables, IBA; ISO
- Tk2 (thymidine kinase 2): enables, IBA
- Dck (deoxycytidine kinase): enables, IEA; ISS; IBA; ISO
